# Lower motor neuron, Undefined

Organism: Homo sapiens
Source: CellMarker 2.0
Tissue: Undefined
Condition: normal

Marker genes (2):
- SMI32: experiment (PMID 31367015)
- MNX1 (motor neuron and pancreas homeobox 1): reported as HB9; experiment (PMID 31367015)

Papers: Mapping cis-regulatory chromatin contacts in neural cells links neuropsychiatric disorder risk variants to target genes. Nature genetics 2019 (PMID 31367015)
